Organism: Homo sapiens
Source: miEAA, NPInter mature

microRNAs (6):
hsa-miR-28-3p, hsa-miR-892c-3p, hsa-miR-199a-5p, hsa-miR-199b-5p, hsa-miR-708-3p, hsa-miR-3139

microRNA set: RP11-16C18.3
